# AUTOIMMUNE DISEASE, SUSCEPTIBILITY TO, 6

Organism: Homo sapiens
Source: DisGeNET, all sources
Class: Finding

Score 0.3 or more (1):
SIAE

Score 0.1 to 0.3 (81):
ADCY7, ALDH2, CAMK4, DAG1, FAP, FLT3, FUT2, GPR35, IL2RA, IRF5, JAK1, LPP, SMAD3, NTRK1, TNFRSF11B, PSMD5, PTPN2, RAB5B, RAB5C, SLC22A5, STAT4, SUOX, TG, TPO, TYK2,
UBE2L3, CCN4, SH2D2A, ELMO1, TNFSF15, SH2B3, RASGRP1, PLXNC1, DLEU1, VAV3, CD226, ATXN2L, FNBP1, ADGRL2, CRB1, TMEM131, PTPN22, IGF2-AS, UBASH3A, ATG16L1, ZMIZ1, ARHGAP31, PLEKHA1, BACH2, ERAP2,
CARD9, ANKRD55, ARID5B, NEURL4, NKD1, KCNH7, ANKRD30A, C1QTNF6, RMI2, LRRK2, CPT1C, IL23R, PUS10, MB21D2, SPATA13, CUTALP, CCDC88B, LURAP1L, C12orf42, LINC02649, C1orf141, CARINH, INS-IGF2, AHI1-DT, MIR3681HG,
LINC01250, LINC00824, PTCSC2, LINC00993, LINC02341, LINC02357

UMLS: C3150797
